Disease: Acute Lung Injury
Species: Homo sapiens
Database: DisGeNET, curated associations
UMLS: C0242488
Class: Injury or Poisoning

Associated genes (22):
- CXCL2 (C-X-C motif chemokine ligand 2): score 0.50; CTD; 1 papers
- ICAM1 (intercellular adhesion molecule 1): score 0.50; CTD; 2 papers
- PPARG (peroxisome proliferator activated receptor gamma): score 0.50; CTD; 1 papers
- VIP (vasoactive intestinal peptide): score 0.50; CTD; 1 papers
- ACVR1 (activin A receptor type 1): score 0.30; CTD; 1 papers
- APOA1 (apolipoprotein A1): score 0.30; CTD; 1 papers
- FAS (Fas cell surface death receptor): score 0.30; CTD; 1 papers
- FASLG (Fas ligand): score 0.30; CTD; 1 papers
- ASCL1 (achaete-scute family bHLH transcription factor 1): score 0.30; CTD; 1 papers
- CAT (catalase): score 0.30; CTD; 1 papers
- EDN1 (endothelin 1): score 0.30; CTD; 1 papers
- EPHX1 (epoxide hydrolase 1): score 0.30; CTD; 1 papers
- IL17A (interleukin 17A): score 0.30; CTD; 1 papers
- MYLK (myosin light chain kinase): score 0.30; CTD; 1 papers
- NFE2L2 (NFE2 like bZIP transcription factor 2): score 0.30; CTD; 1 papers
- SFTPD (surfactant protein D): score 0.30; CTD; 1 papers
- TFF1 (trefoil factor 1): score 0.30; CTD; 1 papers
- TFF2 (trefoil factor 2): score 0.30; CTD; 1 papers
- TGFB1 (transforming growth factor beta 1): score 0.30; CTD; 1 papers
- TNFAIP6 (TNF alpha induced protein 6): score 0.30; CTD; 1 papers
- TXN (thioredoxin): score 0.30; CTD; 1 papers
- IL33R (interleukin 33 receptor): score 0.30; CTD; 1 papers
